# Deformity Of Lower Limb

Organism: Homo sapiens
Source: Harmonizome dataset DisGeNET Gene-Disease Associations
Set type: disease
Association: gene-disease associations curated from genetic association studies
Measurement: genetic association by data aggregation from genome-wide association and other genetic association studies

Genes (11):
- COL9A1 (collagen type IX alpha 1 chain)
- SMOC1 (SPARC related modular calcium binding 1)
- MMP9 (matrix metallopeptidase 9)
- FGF23 (fibroblast growth factor 23)
- PTCH1 (patched 1)
- TRIP11 (thyroid hormone receptor interactor 11)
- ERGIC1 (endoplasmic reticulum-golgi intermediate compartment 1)
- GLMN (glomulin)
- RPS6KA3 (ribosomal protein S6 kinase A3)
- MMP13 (matrix metallopeptidase 13)
- SF3B4 (splicing factor 3b subunit 4)

Link: https://www.disgenet.org/browser/0/1/0/C1096086
